microRNA set: Leukemia Myeloid Acute
Species: Homo sapiens
Database: miEAA, MNDR precursor

microRNAs (12):
hsa-mir-1184-1, hsa-mir-124-2, hsa-mir-124-3, hsa-mir-151a, hsa-mir-1972-1, hsa-mir-203a, hsa-mir-371a, hsa-mir-451a, hsa-mir-486-1, hsa-mir-509-1, hsa-mir-663a, hsa-mir-664a
